# Carcinosarcoma

Organism: Homo sapiens
Source: Harmonizome dataset DISEASES Text-mining Gene-Disease Association Evidence Scores 2025
Set type: disease
Association: gene-disease associations from automated text-mining of biomedical literature
Measurement: association by text-mining

A mixed cell type cancer that has_material_basis_in carcinomatous (epithelial tissue) and sarcomatous (connective tissue) components. (Human Disease Ontology, DOID_4236)

Genes (329):
TP53, POLE, ARID1A, PTEN, KRAS, KRT7, MME, PAX8, PPP2R1A, ERBB2, PGR, ESR1, PIK3CA, BRCA1, MYOG, CALD1, MSH6, PMS2, MLH1, WT1, CTNNB1, CALB2, KRT5, BRCA2, KIT,
CD99, MSH2, CD99L2, KRT20, CDKN2A, BRAF, CDH1, EGFR, SYP, CEACAM5, CD274, CD34, JAZF1, NAPSA, SMARCA4, KRT8, PARP1, FBXW7, AKT1, MYOD1, NCAM1, DICER1, MDM2, ALK, SMARCB1,
YWHAE, NKX2-1, CCNE1, GATA3, MTOR, ENO2, CDX2, ARID1B, ZC3H7B, SSX2, NUTM2A, PIK3R1, ZEB1, MB, AFP, CCND1, EPCAM, CDK4, PIK3CG, SALL4, PIK3CB, HMGA2, L1CAM, PIK3CD, KRT19,
ANO1, SNAI1, KRT18, PHF1, KRT14, FGFR2, MAPK8IP1, CHGA, RAD51C, BCL2, TLE1, CD68, MYC, PECAM1, NF1, SNAI2, CYP19A1, RAD51D, SATB2, FOXL2, HNF1B, NRAS, MUC1, ATM, SUZ12,
NCOA2, AR, TP63, SOX10, EWSR1, VIM, SSX1, PALB2, ZEB2, PXDNL, ESR2, PXDN, TERT, PDGFRA, MED12, SS18, AKT2, CDH2, PLAG1, ERBB3, SPOP, TGFB1, STK11, KDR, ATRX,
CD8A, INSM1, CSMD3, NTRK1, EGF, GPC3, NDC80, RET, ROS1, MSLN, BARD1, PAX2, TWIST1, FOLR1, ALB, CD44, EPM2A, OVGP1, HRAS, CHEK2, PDCD1, CHD4, FGFR1, BAZ1A, PDCD1LG2,
CTLA4, ERBB4, GREB1, PDGFRB, PIK3C3, MET, MUC16, H2BC21, EZH2, GNRH1, BCORL1, IGF1R, TBCE, WFDC2, PCNA, H2AC20, NCOA1, H2AC18, RAD51, CSF3, MYBL1, WEE1, CLDN4, FN1, IL6,
CDH3, NTRK3, PDPN, CDH17, RAD50, CDK12, PTPRC, TG, MMP9, SMAD4, SSX2B, PROM1, POLD1, KMT2C, MMP2, CHEK1, STAT6, CASP3, NUTM1, TNF, NCOA3, TACSTD2, ARID5B, PTCH1, AURKA,
SMARCA2, CDC73, ZNF217, FLT1, GAPDH, SOX2, ALDH1A1, NOTCH1, HIF1A, PDGFB, AKT3, ACTB, CDKN2B, SRC, GFAP, FGFR3, RPL22, TNFRSF8, STAT3, IGF1, NOTCH3, PPP2R5C, SMIM20, NUTM2B, CD4,
PTHLH, WDR38, INS, KLK3, BRD8, BAX, REEP5, EML4, KMT2D, PIP, IGF2, S100A4, AMACR, PIK3R2, DYNC1I2, KRT17, CD24, PTGER4, PTGS2, POU5F1, GPT, FOXM1, MSH3, IDO1, RB1,
PTPRN, MRE11, ABCB1, MEAF6, GLI1, LAMB4, FLT4, CDK2, FANCA, MRPL19, MAPK3, FOXO1, GPER1, XAGE2, IFNG, RAD51B, VCAN, CDH4, BMI1, CTAG1B, TSC2, HMGA1, MYH14, HGF, ESS2,
MAGEA4, COMMD3-BMI1, BIRC5, MUTYH, CLDN3, MUC6, SETD2, FGFR4, CTNND1, CREBBP, FSCN1, ARHGAP35, S100A6, GSK3B, CDK6, ATR, MLH3, GNAS, H3-3B, H3C12, EZHIP, R3HCC1, SERPINA3, ETV6, PMS1,
MDM4, NFKB1, H3-5, TCHP, CTCF, SMAP1, FAT3, MAP2K1, ESRRB, IL2, RSF1, NKX3-1, BAP1, FOXP3, FGF3, BCL2L1, SCGB2A1, H3-4, PTPA, MYB, SERPINA1, RPS6KB1, H3C13, CD163, LEF1,
JAK2, CLDN7, FGF7, IL1B
